chemorepulsion of axon
Mus musculus, Gene Ontology annotations

The process in which a neuron growth cone is directed to a specific target site in response to a repulsive chemical cue.

Identifier: GO:0061643
Parent terms: is a negative chemotaxis; part of axon guidance; part of cellular response to chemical stimulus
Child terms with annotated genes: chemorepulsion of branchiomotor axon (1); chemorepulsion of dopaminergic neuron axon (2)
Aspect: biological process
Evidence codes: IDA direct assay; IMP mutant phenotype; TAS traceable author statement

Genes annotated directly (3):
- Ntn1 (netrin 1): involved in, IDA PMID:28483977
- Ryk (receptor-like tyrosine kinase): involved in, TAS PMID:20004982
- Unc5c (unc-5 netrin receptor C): involved in, IMP PMID:28483977

Further genes annotated to more specific terms (2):
- Plxna4 (plexin A4)
- Wnt5a (WNT family member 5A)
